Transcription factor: TSHZ3 (teashirt zinc finger homeobox 3)
Species: Homo sapiens
Database: ChEA3 tissue library, innate immunity
Content: genes co-expressed with the factor in samples of this tissue

Co-expressed genes (300):
MAFB, ENG, C3AR1, CD163, TFE3, MERTK, RAB5C, CAPZB, STAB1, CMKLR1, SLC36A1, TGFBI, ADAP2, TNFRSF1A, SGPL1, CSF1R, PHC2, GAS7, TMEM51, LACC1, MPP1, ANKH, CD14, PLEKHO2, HNMT,
CACNA2D4, SEMA4A, IFFO1, KLHL26, EPB41L3, MKNK1, SGMS1, TLR2, DBNDD2, IFNAR2, TBXAS1, TPD52L2, LAPTM4A, GASK1B, MYO7A, CCR1, ARRB2, SLC9A9, KIFC3, HS3ST1, JDP2, SMPDL3A, FCGRT, TATDN2, VSIG4,
EMILIN2, CALHM2, PIK3R5, COL23A1, LGMN, FCGR3A, PILRA, ARHGAP20, IFNGR2, MRO, GLMP, SIGLEC9, SLC43A2, TPBGL, NDST2, FZD1, ZNF438, FPR3, ARHGEF10L, MFSD1, CTSB, ACVR1, LRP1, OLFML2B, CYP1B1,
RTL5, APMAP, FCER1G, LRRC25, DNMBP, SLC39A1, C1QC, LILRA6, SLC7A7, TPCN1, CTDSP1, CCDC149, PID1, LMTK1, C5AR1, ITM2B, NPL, IL10RB, KCTD12, PLXND1, CRYL1, RHOG, TPP1, HCLS1, CUX1,
GBGT1, EEPD1, APBB3, SCAMP2, SLCO2B1, GPSM3, LILRB5, ATOSB, GNAI2, LTBP2, CD93, TNS1, LGI2, GPR65, RAB3IL1, CARD19, FAM151A, PRNP, GAS2L1, GNA15, PPP1R18, ITGB5, TSPAN4, SLC38A7, CMTM3,
ADAMDEC1, ADORA3, GRB2, RGL1, CSGALNACT2, RAB7B, SFXN3, NCF4, GAL3ST4, AP1B1, SLC16A3, FUCA1, SELENOP, DRAM2, MOB3C, GPR84, CORO7, NISCH, NCKAP5L, ELK3, PRKACA, MAN2B1, HTRA1, CD4, SUMO3,
RP3-369A17.2, MBD4, DNASE1L1, HPSE, ME1, ABHD16B, THEMIS2, NPTN, STARD3, SERPINB8, LILRB2, LHFPL2, FUCA2, NPC2, GNA12, RAB35, GHDC, TM6SF1, RXRA, SUSD6, ARHGAP4, ZNF710, SIRPA, PNKD, FMO4,
C11orf68, CCR5, DOCK4, CD180, CRYBB1, P2RY11, CYTH4, UBE2Q2, C8orf58, RAB31, GGA1, SLC11A1, RB1, TMEM127, CLEC5A, SPI1, ABI3, NFAM1, SEMA6B, PDE4A, EPHB2, IRAK1, GPX1, DNASE2, ZNF319,
GSDMA, PLD2, GPR162, HTR2B, DOK3, TLR4, TOR4A, ZNF185, TMEM119, SIPA1, PLEK2, RAB1B, HS1BP3, TOM1, ITGA9, IKBKE, MAP1S, MILR1, FCGR2A, RNF135, CD68, GPR68, LAPTM5, ECM1, PLEKHM2,
CHST13, RIN3, WBP1L, LMO2, METRNL, TICAM2, RP11-65B7.2, TWF2, CNRIP1, IL18BP, RP11-153M7.1, PTTG1IP, TRPM2, PLAU, CD163L1, GAA, EVI2A, PGAP3, PPP1R12C, EHBP1L1, SLC7A8, NBL1, TESK1, RGS10, CHST15,
CANT1, TNFRSF11A, AC011380.8, WAS, PHAF1, PLIN3, WDR91, LILRB1, RIN2, XXBAC-BPG541D20.6, SLC4A2, UBTD1, AP2A2, SH3TC1, SLC39A8, TMEM37, ARMC9, PITPNA, SH3GL1, XXBAC-BCX360G3.2, XXBAC-BPG554J19.2, NAGS, SH3BP1, SGSH, TEX261,
PLTP, MYO9B, TMEM106A, FHL3, GALC, TRAPPC14, PPM1M, ZSWIM6, NINJ1, EHD4, ARL11, TMEM150B, ARL8A, ABHD12, CERS2, FADD, CTSA, RP11-326A19.5, PLD3, SRA1, FAM20C, SCARF1, GRN, SIRT2, SMAD6
